19530251_suppinfo2
Homo sapiens, Harmonizome dataset GeneSigDB Published Gene Signatures

Study: PMID:19530251
Link: http://genesigdb.org/genesigdb/signaturedetail.jsp?signatureId=19530251_suppinfo2
Set type: PubMedID
Association: gene-PubMedID associations by PubMedID of publication reporting gene signature
Measurement: association by data aggregation

Genes (15):
LITAF, TIMM17A, SUMF1, EIF1B, TACC1, NENF, VSIR, TRIR, BAMBI, CDKN1B, SQOR, TMEM164, CCN2, DCUN1D4, GTF2E2
